Organism: Mus musculus
Source: miEAA, miRWalk GO mature

microRNAs (3):
- mmu-miR-124-3p
- mmu-miR-324-3p
- mmu-miR-7b-5p

microRNA set: GO0003857 3 hydroxyacyl coa dehydrogenase activity
